Drug metabolism: cytochrome P450
Homo sapiens, Enrichr library BioPlanet 2019

Set type: genes taking part in a curated pathway
Resource: https://tripod.nih.gov/bioplanet/

Genes (83):
ADH1A, ADH1B, ADH1C, ADH4, ADH5, ADH6, ADH7, AKR1C1, AKR1C2, AKR1C3, AKR1C4, ALDH1A3, ALDH3A1, ALDH3B1, ALDH3B2, AOX1, CYP1A1, CYP1A2, CYP1B1, CYP2A13, CYP2A6, CYP2A7, CYP2B6, CYP2C18, CYP2C19,
CYP2C8, CYP2C9, CYP2D6, CYP2E1, CYP2F1, CYP2S1, CYP3A4, CYP3A43, CYP3A5, CYP3A7, DHDH, EPHX1, FMO1, FMO2, FMO3, FMO4, FMO5, GSTA1, GSTA2, GSTA3, GSTA4, GSTA5, GSTK1, GSTM1, GSTM2,
GSTM3, GSTM4, GSTM5, GSTO1, GSTO2, GSTP1, GSTT1, GSTT2, GSTZ1, MAOA, MAOB, MGST1, MGST2, MGST3, UGT1A1, UGT1A10, UGT1A3, UGT1A4, UGT1A5, UGT1A6, UGT1A7, UGT1A8, UGT1A9, UGT2A1, UGT2A2,
UGT2A3, UGT2B10, UGT2B11, UGT2B15, UGT2B17, UGT2B28, UGT2B4, UGT2B7
